Organism: Homo sapiens
Source: Enrichr library BioPlex 2017
Set type: proteins that physically interact with the named protein or belong to its complex
Resource: http://bioplex.hms.harvard.edu/

Genes (14):
ZNF169, NIFK, ZBTB38, CNBP, PRR11, RPL7, NOL12, RRP8, ZNF324B, RPL18A, ZNF707, RPF1, DGCR8, FGF3

Gene list: ZNF689
